gap junction channel activity involved in SA node cell-atrial cardiac muscle cell electrical coupling (GO:0086020)
Homo sapiens, miEAA, GO Annotations indirect mature

microRNAs (57):
hsa-miR-1228-3p, hsa-miR-1262, hsa-miR-1273c, hsa-miR-150-5p, hsa-miR-1976, hsa-miR-23a-5p, hsa-miR-23b-5p, hsa-miR-25-5p, hsa-miR-26b-5p, hsa-miR-3652, hsa-miR-377-5p, hsa-miR-4279, hsa-miR-4293, hsa-miR-4430, hsa-miR-4505, hsa-miR-4537, hsa-miR-455-3p, hsa-miR-4695-5p, hsa-miR-4701-3p, hsa-miR-4714-3p, hsa-miR-4722-3p, hsa-miR-4722-5p, hsa-miR-4768-3p, hsa-miR-4793-3p, hsa-miR-498-5p,
hsa-miR-508-5p, hsa-miR-5089-5p, hsa-miR-5571-5p, hsa-miR-5589-5p, hsa-miR-562, hsa-miR-5697, hsa-miR-5708, hsa-miR-5787, hsa-miR-6086, hsa-miR-619-5p, hsa-miR-630, hsa-miR-6499-3p, hsa-miR-6506-5p, hsa-miR-6512-3p, hsa-miR-6516-5p, hsa-miR-658, hsa-miR-665, hsa-miR-671-3p, hsa-miR-6720-5p, hsa-miR-6727-3p, hsa-miR-6736-5p, hsa-miR-6742-3p, hsa-miR-6747-3p, hsa-miR-6760-5p, hsa-miR-6776-5p,
hsa-miR-6814-5p, hsa-miR-6840-3p, hsa-miR-6842-3p, hsa-miR-7-5p, hsa-miR-766-3p, hsa-miR-7703, hsa-miR-889-5p
